# LEF1 (lymphoid enhancer binding factor 1)

Organism: Homo sapiens
Source: ChEA3 tissue library, other lower GI
Content: genes co-expressed with the factor in samples of this tissue

Co-expressed genes (300):
PPP2R2C, GDF7, SFRP4, ESR1, NRP1, ARMCX4, RNF144A, NREP, PTCH1, AFF3, PGR, PGRMC1, ZNF704, SHISA6, MSX2, ADAMTS19, TUT4, SPIN1, PDS5B, ATXN1, SLFN11, CACNA1D, ALDH1A2, ANKRD29, MOXD1,
LRFN5, SLC39A6, HOXA9, CTD-2561J22.3, ABCC5, CDCA7, WT1, GREB1, PRICKLE2, PABPC4L, PRICKLE1, DPY19L1, MAP3K1, ANO4, RP11-522B15.6, NRCAM, EPHA5, KCNIP4, ZNF516, PIK3R3, ZPBP, P2RY14, TCF12, DDX5, SLFN12,
PTEN, TCF4, CAPS2, PPHLN1, PLEKHA5, CBLN4, CRISPLD1, LONRF2, CGNL1, CCDC14, EDNRA, ZNF736, PRKD1, ADGRG2, KIAA1210, NPAP1, TRA2B, CTTNBP2, TSHZ3, DCPH1, SESN3, FREM1, VWC2, MICU3, IGF1,
ST6GAL2, KLKP1, HNRNPR, AC013461.1, NCAPG2, ANAPC5, KRABD5, SLC5A3, FANCI, GPM6B, AR, GASK1B, ATR, GLIPR1L1, AC073465.1, PAM, ABCD2, RPL9P16, DHX36, MMP16, ATRX, XAF1, NRG2, EDAR, CEP43,
FAM111B, COL6A4P2, LARS1, FGF1, IGFN1, RP11-317B17.4, ZNF727, RP1-290F12.3, DPY19L2P1, ZNF37BP, TRMT9B, SLC47A1, PHTF1, ZNF532, CEP95, VWDE, SALL1, TIA1, NKTR, LUC7L2, AL138479.3, PALLD, ELP2, FANCL, ATOSA,
PLEKHG4B, GUCY1A2, LDLRAD4, TPRXL, ZBTB20, RCN1, RP11-467I20.4, ZNF93, S100PBP, BMPR1B, ZNF84, TMEM215, TRPS1, WRN, DIO2, ADAMTS9, DNAJC10, AL137164.1, VLDLR, DTWD1, HSPA8P15, CDRT4, NCAPD3, CTC-447K7.1, PXYLP1,
TMEM132B, TUNAR, TCERG1, GCLC, MTAP, RP11-568G11.4, LECT2, PRKD3, ZNF254, SAMD3, DYNAP, HEMK2, PUS7L, SLFN13, DPY19L2, ADAM22, ZNF436, HIBCH, CDH11, NAP1L1, ZNF248, GCSH, GPR137C, RBBP4, TIAL1,
ZPBP2, GDF11, RP11-220I1.4, GABRR3, ZNF37A, AADAT, RASGRP1, GGNBP1, CNTN1, ITPR2, CFI, FAM120C, TBC1D4, SYT16, CMTM6, DGKH, SLC39A10, ZNF709, FAM13B, BTNL2, CDH12P2, WDR35, PFN1P2, RBM5, TMED11P,
RFC3, GXYLT2, ALG10B, MFAP3L, ZNF43, ADAM28, TP53BP1, SFRP1, SPEF2, PRSS12, ZNF680, OXR1, ZNF107, TMEM26, RP1-127B20.4, TASOR2, ADCY10P1, FZD3, SUPT20H, UBE2Q2, PLPPR4, ERCC8, BNIP3P10, CPN2, ZFYVE16,
ECM2, TARBP1, WDR27, EFHC1, POGZ, MPHOSPH9, DHX40, IFT80, THOC1, VWA8, CBR4, GOLGA6L9, CDK1, ACSS3, TCAF1, PPM1L, CACNA1G, SRSF6, NHS, ZNF333, YLPM1, RORB, CPSF6, RP11-420K14.6, AVPR1A,
SLFN5, SCB-64M4.1, ZNF300, ASB4, RP11-81B10.2, BBS2, ADCYAP1R1, FNTA, RPL23AP50, SEMA3E, C21orf91, CTC-412M14.5, TOP2B, ZNF117, RGS22, AC000367.1, DDHD1, RCN2, ZNF195, CFL1P1, XXBAC-B562F10.11, PDE6C, NRG4, ANKRD6, AXIN2,
SLC16A9, RP11-271K11.5, CFAP44, MATR3, ZNF83, DHX57, IGFL4, L3MBTL3, TRIM22, FAM149B1, ABI2, PCDHB12, COL7A1, SFPQ, HDAC2, EZH2, TMEM260, ZNF638, WDR89, RPRD1A, TPM4P1, CH17-64J14.4, FAM169A, ZNF559-ZNF177, SLF2
